# positive regulation of lipid biosynthetic process

Organism: Drosophila melanogaster
Source: Gene Ontology annotations
Aspect: biological process
Evidence codes: IMP mutant phenotype

Any process that activates or increases the frequency, rate or extent of the chemical reactions and pathways resulting in the formation of lipids.

Genes annotated directly (1):
- schlank (schlank): involved in, IMP PMID:19834458

Further genes annotated to more specific terms (15):
Cds, Cnep1r2, Dd, eIF4EHP, elm, Fdx1, Fdx2, fh, iPLA2-VIA, ouib, Pex3, PIP5K59B, Ptth, SCAP, Spt-I

Identifier: GO:0046889
Synonyms: positive regulation of lipid anabolism; positive regulation of lipid biosynthesis; positive regulation of lipid formation; positive regulation of lipid synthesis; positive regulation of lipogenesis; up regulation of lipid biosynthetic process
Parent terms: is a positive regulation of biosynthetic process; is a positive regulation of lipid metabolic process; is a regulation of lipid biosynthetic process
Regulates: positively regulates lipid biosynthetic process
Child terms with annotated genes: positive regulation of triglyceride biosynthetic process (2); positive regulation of steroid biosynthetic process (7); positive regulation of phospholipid biosynthetic process (3); positive regulation of sphingolipid biosynthetic process (3)
